Organism: Saccharomyces cerevisiae S288C
Source: Gene Ontology annotations
Aspect: biological process
Evidence codes: IBA biological aspect of ancestor; IMP mutant phenotype

Genes annotated directly (3):
- POL3 (DNA-directed DNA polymerase delta POL3): involved in, IBA
- DNL4 (DNA ligase (ATP) DNL4): involved in, IBA
- POL2 (DNA polymerase epsilon catalytic subunit): involved in, IMP PMID:11452038; IBA

GO term: nucleotide-excision repair, DNA gap filling
Repair of the gap in the DNA helix by DNA polymerase and DNA ligase after the portion of the strand containing the lesion has been removed by pyrimidine-dimer repair enzymes.
Identifier: GO:0006297
Parent terms: is a DNA metabolic process; part of nucleotide-excision repair
